Organism: Mus musculus
Source: miEAA, NPInter mature

microRNAs (2):
mmu-miR-7a-5p, mmu-miR-7b-5p

microRNA set: NONMMUG021507
